Organism: Homo sapiens
Source: KEA3, STRING.bind library
Content: physical partners from STRING

Interacting proteins (60):
- CLINT1 (clathrin interactor 1)
- IRS1 (insulin receptor substrate 1)
- GRB10 (growth factor receptor bound protein 10)
- SHC4 (SHC adaptor protein 4)
- GRB14 (growth factor receptor bound protein 14)
- STYK1 (STY kinase 1)
- SHC3 (SHC adaptor protein 3)
- INS (insulin)
- ERBB2 (erb-b2 receptor tyrosine kinase 2)
- PIK3CD (phosphatidylinositol-4,5-bisphosphate 3-kinase catalytic subunit delta)
- INS-IGF2 (INS-IGF2 readthrough)
- IGF1 (insulin like growth factor 1)
- CBLB (Cbl proto-oncogene B)
- PIK3CA (phosphatidylinositol-4,5-bisphosphate 3-kinase catalytic subunit alpha)
- IGF1R (insulin like growth factor 1 receptor)
- STAT5B (signal transducer and activator of transcription 5B)
- CBL (Cbl proto-oncogene)
- SOCS1 (suppressor of cytokine signaling 1)
- PIK3R2 (phosphoinositide-3-kinase regulatory subunit 2)
- LNX1 (ligand of numb-protein X 1)
- PTPN11 (protein tyrosine phosphatase non-receptor type 11)
- NCK2 (NCK adaptor protein 2)
- MAGI3 (membrane associated guanylate kinase, WW and PDZ domain containing 3)
- EGFR (epidermal growth factor receptor)
- CASK (calcium/calmodulin dependent serine protein kinase)
- PIK3CG (phosphatidylinositol-4,5-bisphosphate 3-kinase catalytic subunit gamma)
- FLT4 (fms related receptor tyrosine kinase 4)
- PIK3CB (phosphatidylinositol-4,5-bisphosphate 3-kinase catalytic subunit beta)
- SOCS3 (suppressor of cytokine signaling 3)
- INPP5D (inositol polyphosphate-5-phosphatase D)
- DLG5 (discs large MAGUK scaffold protein 5)
- IGF2 (insulin like growth factor 2)
- GRAPL (GRB2 related adaptor protein like)
- IRS2 (insulin receptor substrate 2)
- SHC2 (SHC adaptor protein 2)
- SOCS2 (suppressor of cytokine signaling 2)
- JAK2 (Janus kinase 2)
- GRAP2 (GRB2 related adaptor protein 2)
- PIK3R1 (phosphoinositide-3-kinase regulatory subunit 1)
- ERBB4 (erb-b2 receptor tyrosine kinase 4)
- GRB2 (growth factor receptor bound protein 2)
- A1BG-AS1 (A1BG antisense RNA 1)
- GRID2IP (Grid2 interacting protein)
- IRS4 (insulin receptor substrate 4)
- GRAP (GRB2 related adaptor protein)
- SOS1 (SOS Ras/Rac guanine nucleotide exchange factor 1)
- ERBB3 (erb-b2 receptor tyrosine kinase 3)
- TIE1 (tyrosine kinase with immunoglobulin like and EGF like domains 1)
- SORBS1 (sorbin and SH3 domain containing 1)
- CBLC (Cbl proto-oncogene C)
- PATJ (PATJ crumbs cell polarity complex component)
- SHC1 (SHC adaptor protein 1)
- BIRC6 (baculoviral IAP repeat containing 6)
- PTPN1 (protein tyrosine phosphatase non-receptor type 1)
- PDPK1 (3-phosphoinositide dependent protein kinase 1)
- PIK3R3 (phosphoinositide-3-kinase regulatory subunit 3)
- SGK3 (serum/glucocorticoid regulated kinase family member 3)
- GAB1 (GRB2 associated binding protein 1)
- PDZD2 (PDZ domain containing 2)
- IGDCC3 (immunoglobulin superfamily DCC subclass member 3)

Kinase: INSR (insulin receptor)
